Organism: Mus musculus
Source: miEAA, GO Annotations indirect mature

microRNAs (1):
- mmu-miR-7a-5p

microRNA set: interleukin-18 production (GO:0032621)
